HUG1N (part 1 of 2)
Homo sapiens, Harmonizome dataset CCLE Cell Line Gene CNV Profiles

A immortal human stomach-derived cell line cell that has the characteristics: Stomach cancer, but producing Nagao-type alkaline phosphatase. See HuG1-PI. (Cell Line Ontology, CLO_0050788)

Set type: cell line
Association: gene-cell line associations by copy number variation of gene across cell lines
Measurement: copy number variation by microarray

High copy number (2004):
KCNA4, SNRPD1, TAF4B, ROCK1, FSHB, FBXO40, SLC35C1, HCLS1, MIR1-2, CKAP5, PHF21A, CTAGE1, FREY1, PMS2P3, SNORD67, ABHD3, ESCO1, GREB1L, CHRM4, MAPK8IP1, PSMA8, KCTD1, ZNF408, LINC00477, METTL15,
DGKZ, HARBI1, BCAT1, F2, MIR133A1, MIR5582, CRY2, LINC02909, MIR3160-1, MIR3160-2, PEX16, DCDC1, SS18, ATG13, AMBRA1, LOC729950, MIR4688, MIR320C1, ARHGAP1, MIB1, CREB3L1, THOC2, LARGE2, GATA6, MDK,
ZNF521, SOX5, TMEM233, MIR1178, PRKAB1, COX6A1, PXN-AS1, RPLP0, BICDL1, MIR4498, RAB35, MIR4700, UNC119B, MLEC, GCN1, PXN, PLA2G1B, MSI1, SIRT4, CIT, CABYR, ARL14EP, MPPED2, MUC15, EEF1DP3,
SLC5A12, AGR3, HDAC9, ANO3, KIFC1, PHF1, CUTA, ZBTB9, MIR5004, BAK1, SYNGAP1, LINC00336, GGNBP1, MIR1275, SPDEF, SMIM29, HMGA1, GRM4, PACSIN1, RPS10, NUDT3, RPS10-NUDT3, TNFRSF21, ADGRF1, ARGFX,
HSPH1, RNU6-78P, RXFP2, WT1, WT1-AS, MIR569, RPL22L1, EIF5A2, CLDN11, SLC7A14, APOD, LILRA1, LILRA2, LAIR2, KIR3DX1, XKR4, RNF10, COQ5, DYNLL1, NRAV, CABP1, GATC, SRSF9, TRIAP1, POP5,
LMO2, ENPP4, ELP4, IMMP1L, RCN1, PAX6, DNAJC24, NOSIP, PRRG2, PRR12, LIN7C, MIR610, CHMP2A, TTYH1, TRIM28, KIF18A, MZF1, BDNF, CENPBD2P, LGR4, CCDC34, UBE2M, SNRPC, BDNF-AS, TAF11,
LOC100131691, HSPB8, LINC00934, CABLES1, RIOK3, RMC1, NPC1, SLC35D4, ANKRD29, TTC39C, LAMA3, LEMD2, MLN, LINC01016, UQCC2, ITPR3, FIBIN, BBOX1, IP6K3, MIR4741, RBBP8, PLA2G7, ANKRD66, SLC25A27, TDRD6,
MEP1A, RUNX2, ADGRF4, OPN5, CD2AP, OR4F21, WDR46, COL11A2, RXRB, DAXX, PFDN6, B3GALT4, RGL2, RPS18, ZBTB22, TAPBP, HLA-DOA, HLA-DPA1, HLA-DPB1, MIR219A1, HSD17B8, HCG25, VPS52, BRD2, HLA-DMA,
SLC39A7, RING1, HLA-DMB, HLA-DPB2, ILRUN, LOC100294145, HLA-DQA2, ADGRF5, HLA-DQB2, ETFRF1, DNAI7, IRAG2, KRAS, CLIC5, MAPK13, BRPF3, MAPK14, CDKN1A, SRSF3, MIR3925, PXT1, ETV7, KCTD20, STK38, BNIP5,
PNPLA1, FJX1, TRIM44, RCN3, FCGRT, EIF3M, CCDC73, CSTF3-DT, CSTF3, PRRG4, DEPDC7, QSER1, HIPK3, LINC00294, TCP11L1, AQP4, AQP4-AS1, PCAT18, TUSC7, FBXO3, C11orf91, CD59, SLC2A2, TNIK, MIR551B,
HCG23, BTNL2, HLA-DRA, OSBPL1A, B3GLCT, PRR5L, COMMD9, TRAF6, IFTAP, RAG2, RAG1, APIP, CDH2, RCAN2, LDLRAD3, MIR3973, ENPP5, PTCHD4, EHF, PAX6-AS1, PDHX, MIR1343, BLTP3A, SRRM4, CYP39A1,
NFKBIE, MIR4647, SLC35B2, TMEM151B, HSP90AB1, DRC5, MRPL14, TMEM63B, CAPN11, LINC03040, LRRIQ4, SAMD7, LRRC34, LOC100128164, SEC62, GPR160, LINC01512, VEGFA, GTPBP2, ADGRF2P, POLH, DEF6, ZNF76, LOC285847, FANCE,
CLPSL2, TCP11, RPL10A, TEAD3, MIR5690, ARMC12, TULP1, PPARD, LHFPL5, SRPK1, ANKS1A, SLC26A8, PSMB8, TAP2, PSMB8-AS1, PSMB9, TAP1, PPIL1, C6orf89, RAB44, MAD2L1BP, CPNE5, RSPH9, MRPS18A, FKBP5,
PAMR1, SIGLEC16, SIGLEC11, MIR4749, PNKP, FUZ, PTOV1-AS1, MED25, PTOV1, PRKCI, SKIL, CLPS, PHC3, CAPRIN1, KIAA1549L, CDC42EP5, LENG9, LENG8, CHST9, TSBP1, TRIM31, TRIM40, TRIM10, TRIM15, TRIM26,
HLA-L, RNF39, POLR1H, PPP1R11, HCG9, HLA-J, POLR1HASP, CDS2, TJAP1, LRRC73, DLK2, POLR1C, YIPF3, XPO5, TTBK1, ZNF318, SLC22A7, CRIP3, ABCC10, LRRC31, HLA-DOB, DNPH1, SRF, CUL9, MUCL3,
MUC21, MUC22, AARS2, MIR4642, SPATS1, CDC5L, SLC29A1, MIR586, SCUBE3, CCDC60, PI16, MTCH1, CCDC167, CMTR1, MDGA1, TBC1D22B, PIM1, MIR4462, EGFEM1P, ZNF473, ABTB2, NAT10, AP2A1, CLPSL1, SFTA2,
GTF2H4, VARS2, MIR4640, DDR1, RRAS, HCG18, HCG17, CD86, CASR, TNXA, CYP21A1P, CYP21A2, C4B, DXO, WHR1, C4B_2, C4A, SNORD48, HSPA1B, MIR1236, SKIC2, NEU1, SNORD52, SNHG32, CFB,
EHMT2, HSPA1A, NELFE, SLC44A4, ZBTB12, C2, AGER, AGPAT1, PBX2, RNF5, EGFL8, GPSM3, VWA7, VARS1, SAPCD1, NOTCH4, PPT2-EGFL8, PPT2, LOC100507547, PRRT1, FKBPL, HSPA1L, LSM2, HCG27, POU5F1,
TCF19, PSORS1C3, SERF1A, SERF1B, SMN2, SMN1, GTF2H2B, SMA4, MIR4751, ATF5, ADM5, MIR5088, IRF3, CPT1C, NCR3, TNF, LST1, LTB, LTA, PRSS16, H4C9, LOC100270746, H2BC11, H2BC12, H2AC12,
H2AC11, MIR3143, LINC00240, SCAF1, KLHDC3, GNMT, CNPY3, PTCRA, MEA1, RRP36, PPP2R5D, PEX6, CUL7, MRPL2, KLC4, PTK7, C6orf15, PSORS1C2, CDSN, PSORS1C1, CCHCR1, CLIC1, MPIG6B, DDAH2, MSH5-SAPCD1,
MSH5, HLA-B, IGSF11-AS1, TUBB8, UTRN, MIR198, HCP5, MICA, DDX39B, SNORD84, NFKBIL1, ATP6V1G2-DDX39B, ATP6V1G2, MCCD1, LRRC58, SNORD117, MYNN, TERC, ACTRT3, MICB, FSTL1, GPR156, NR1I2, FGD2, HCG26,
GSK3B, UPK1B, B4GALT4, ZNF766, MIR643, ZNF480, ZNF610, TEX55, PRG2, AIF1, APOM, RNF8, BAG6, SNORA38, PRRC2A, MIR4646, LY6G5C, LY6G5B, CSNK2B, GPANK1, C6orf47, LY6G6C, LY6G6E, LY6G6D, LY6G6F,
ABHD16A, TMEM217, CD44, SLC1A2, ZNF473CR, CAT, ELF5, TSKS, MDC1, NRM, PPP1R18, TUBB, LINC00526, LINC00667, AKAIN1, ZBTB14, ABT1, HMGN4, EPB41L3, FLOT1, IER3, RPP21, TRIM39-RPP21, TRIM39, PRG3,
ILDR1, WASF2, ZNF322, SLC15A2, EAF2, HLA-C, LRP4-AS1, DTX3L, PARP14, PARP15, SLC49A4, LRP4, LOC100129550, MYLK-AS1, HACD2, ADCY5, PDIA5, SEC22A, LINC00865, TBC1D17, AKT1S1, MIR4750, MYLK, NUP62, WDR5B,
FAM162A, MIX23, CSTA, PRMT1, BCL2L12, GUSBP2, POLQ, IL4I1, RABL3, NDUFB4, HGD, GTF2E1, LSAMP, HCG22, VRK3, SLC43A3, CFAP91, COX17, POPDC2, PLA1A, ARHGAP31, CD80, TMEM39A, TIMMDC1, POGLUT1,
ADPRH, ZNF137P, ZNF701, PPP2R1A, ZNF880, ZNF528, ZNF83, SUPT3H, BTN2A1, BTN2A3P, BTN2A2, BTN3A2, BTN3A1, LOC285819, BTN1A1, HCG11, CEP55, CCDC14, ROPN1, RPP30, MIR5002, ANKRD1, HTR7, ZFAND3, C6orf136,
DHX16, MIR877, ATAT1, HLA-E, ABCF1, PPP1R10, GNL1, MRPS18B, PRR3, ZNF391, ZNF204P, VN1R10P, POM121L2, NUP210P1, NUDT9P1, C3orf22, TXNRD3, CHST13, UROC1, ZXDC, CFAP100, KLF15, LINC00502, HLA-DQA1, MARK2P9,
MARCHF5, H3C3, H2BC3, H1-1, H4C1, H3C1, TRIM38, H4C2, H3C2, H2BC4, H2AC6, H1-6, H1-2, H4C3, H2AC4, HFE, H3C8, H2BC10, H4C8, H4C7, H4C6, H3C7, H2BC9, H1-4, H3C6,
H2BC5, H1-3, H2BC8, H2AC8, GOLGB1, IQCB1, ATF6B, H4C4, H2BC6, H4C5, H3C4, H2BC7, H2AC7, HSPBAP1, KPNA1, PARP9, SEMA5B, SCAND3, GPX5, INA, RPEL1, NT5C2, PCGF6, FLJ37201, KIF20B,
UMPS, ZSCAN23, GPX6, MIR107, PANK1, ALDH1L1-AS1, ALDH1L1, ALDH1L1-AS2, SLC41A3, DNTT, OPALIN, PACSIN3, ARFGAP2, TM9SF3, STXBP5L, TLL2, MIR320C2, ALG1L1P, FAM86JP, NDUFB8, SEC31B, PIK3AP1, TNKS2, PPP1R3C, FGFBP3,
HHEX, FRY, BTAF1, ZNF808, ZNF534, CYP26A1, CYP26C1, BTN3A3, MYOF, MTCH2, DDB2, NR1H3, ACP2, SLC39A13, RAPSN, PSMC3, CELF1, MYBPC3, MADD, SPI1, SNORA12, CWF19L1, CPEB3, ZNF184, PCGF5,
CC2D2B, C6orf62, GMNN, CYP2C8, CYP2C9, RAB7A, KAAG1, MRS2, WNT8B, SLC17A2, SLC17A4, SLC17A1, H2BC1, H2AC1, SLC17A3, H2AC2P, SCGN, BLOC1S2, AGBL2, FNBP4, CYP2C18, OLMALINC, SCD, MIR5704, CFAP92,
LOC653712, ZSCAN12, RHO, H1-8, ACAD9, GP9, EFCC1, RAB43, LOXL4, EFCAB12, OR4S1, MBD4, CNBP, CNNM1, MIR1287, IFT122, EXOC6, OR4X1, OR4X2, OR4B1, NKX2-3, OR4C3, PPL, PGBD1, ZSCAN9,
ZKSCAN4, ZSCAN26, TOB2P1, NKAPL, MUC13, PLXNA1, SLC16A12, KCNK16, KCNK17, KCNK5, SAYSD1, TIMM23, NRSN1, IFIT5, IFIT1, IFIT1B, SNORA7B, H1-10-AS1, HMCES, COPG1, H1-10, SEC61A1, CSTPP1, RPL32P3, ABTB1,
PODXL2, MCM2, TPRA1, BLNK, MIR3157, PEX39, RPL7L1, TRH, MAPK8, BAG2, RAB23, BEND6, EEFSEC, HIF1AN, SLIT1-AS1, LCOR, MIR548I1, TDP2, KIF11, LGI1, ROPN1B, ZNF578, RBP4, GLO1, PDE6C,
LOC100131047, GLP1R, DNAH8, GAP43, KCNIP2-AS1, KCNIP2, OGA, FGF8, NPM3, TMCC1-DT, TDRG1, APOBEC2, OARD1, TSPO2, TREML1, NFYA, UNC5CL, FFAR4, LINC00951, PTPMT1, KBTBD4, FAM180B, NDUFS3, C1QTNF4, ADCY10P1,
CHCHD6, LRFN2, BTBD9, SEC14L5, A4GNT, BTRC, HMGCLL1, OR2J3, LOC100129636, ZNF311, OR2W1, OR2B3, LOC401242, TRIM27, SOX14, OR2H1, MAS1L, OR12D3, OR10C1, OR12D2, OR11A1, OR14J1, OR5V1, KALRN, PKD2L1,
CHUK, CPN1, ERLIN1, H4C12, H2BC15, H2AC15, H4C11, H3C10, LOC100131289, H2BC13, H2BC14, H2AC13, H2AC14, COL21A1, ZNF134, ZNF530, ZNF154, ZNF671, ZNF551, ZNF586, ZNF776, ZNF416, ZIK1, FAM86HP, ZNF773,
ZNF550, ZNF417, RIPOR2, ZNF419, ZNF772, GOT1, IDE, GPLD1, ALDH5A1, KIAA0319, HECTD2, NUP160, LOC90246, ASTE1, HECTD2-AS1, DNAJB8-AS1, DNAJB8, GATA2, PIK3R4, COL6A6, NUDT16, LOC339874, NUDT16L2P, NEK11, ISY1,
ISY1-RAB43, MIR3158-1, MIR3158-2, NME9, RPL13AP5, DBR1, POLL, FBXW4, DPCD, ARMC8, ZKSCAN3, ZSCAN31, CYP2C19, HCRTR2, PRR23B, PRR23C, FOXL2NB, FOXL2, PRR23A, MIR4685, HPS1, PYROXD2, AS3MT, CNNM2, CYP17A1,
ZNF544, PLXND1, ZNF451, KIAA1586, ENTPD7, CUTC, BORCS7-ASMT, BORCS7, COX15, R3HCC1L, MGLL, SLC25A28, ACSM6, OR4C45, PDLIM1, ZSCAN16, ZKSCAN8, ZNF165, ZSCAN12P1, ITGB5, IFIT3, IFIT2, CLDN18, RUVBL1, ACKR4,
MIR5092, HEG1, SLC12A8, LIPA, UBA5, NPHP3, TOPBP1, CDV3, NPHP3-AS1, KIF6, BFSP2, ZNF518A, TBCC, ATP6V0CP3, PRPH2, BICRAL, MSMB, FKBP1AP1, ZNF587B, ZNF587, LOC554223, HCG4, ZNF814, SNORD32B, OR2H2,
LINC01015, HLA-G, HLA-F-AS1, IFITM4P, UBD, ZNF552, GABBR1, HLA-F, MOG, ZFP57, PIPSL, PRIM2, NCOA4, ARHGAP22, TF, NOLC1, PPRC1, BMP5, HPS6, FRAT1, ARHGAP19, OSBPL11, ACOT13, LIPM, ARHGEF5,
LIPJ, LIPN, LIPF, FRA10AC1, RNLS, USP14, THOC1, LIPK, ZNF148, ZNF329, ZNF274, TREM2, RPN1, LINC01565, SRPRB, ACAD11, NCR2, MIR4641, PISRT1, FOXP4, NPHP3-ACAD11, BPESC1, MIR3134, TREML3P, TREML5P,
TREML4, TREM1, TREML2, DZIP1L, MDFI, TMEM273, FAM170B-AS1, FAM170B, ZSCAN1, ZNF135, GFRAL, LOC283194, TMCC1, MIR4294, OR2J2, VSTM4, MARVELD1, ZNF211, ZSCAN4, DST, H1-5, H4C13, H3C11, H2AC16, OR2B6,
ATP2C1, ANKRD2, C10orf62, LINC00470, HELLS, TFAP2D, TFAP2B, ALDH18A1, TCTN3, COL6A5, MRPL3, SNORA58, PITX3, ELOVL3, CALHM2, ZNF8, NOC3L, PLCE1-AS1, MRAS, LRRC18, SNX4, SORBS1, MIR4682, KBTBD12, LOC646862,
ZNF584, SUDS3, PTPRJ, OR4A47, RPS16P5, METTL4, NDC80, CBX3P2, GOLGA7B, TAF5, NINL, CRTAC1, NMNAT3, RBP1, RBP2, UBR2, ZSCAN22, SACK1B, MIR4754, ZNF497, A1BG-AS1, A1BG, ZNF837, CARMIL1, XPNPEP1,
ADD3-AS1, MIR1307, ATP5MK, EMILIN2, ADD3, ALG1L2, ZSCAN18, FRAT2, SLC25A36, GHITM, GPR15LG, RGR, MMS19, LRIT2, LRIT1, LDB1, MOCS1, SH3PXD2A-AS1, DAAM2, MIR346, COLEC12, CH25H, PXYLP1, MIR4679-1, MIR4679-2,
ANKRD22, PLCE1, FAS-AS1, FAS, PRLHR, ACTA2, LOC100128398, DNAJC13, ARMH3, TMEM86B, PPP6R1, HSPBP1, C3orf36, PGC, PRDX3, FAM204A, TFEB, SFXN4, RAB11FIP2, RAB6B, ROCK1P1, SLC35G1, TMEM150B, UBTD1, BRSK1,
RPL28, IL11, KMT5C, COX6B2, TMEM238, GARIN5B, TMEM190, CASC2, SFRP5, ZFYVE27, DNMBP-AS1, DNMBP, H3C12, H2BC17, OR2B2, H2AC17, PI4K2A, MORN4, TBC1D12, CALHM3, HOGA1, ACP3, ZNF418, SLC27A5, ZBTB45,
ZNF549, EPS8L1, MIR4678, MIR570, ZNF132, RDH13, GUSBP4, MINPP1, CMAHP, SDHAP2, MLIP-IT1, FAIM, WDFY4, CEP70, ESYT3, RHAG, PGK2, CRISP3, CRISP2, ADRA2A, RPL13AP6, SHOC2, MIR4680, BBIP1, PDCD4-AS1,
PDCD4, ADCYAP1, MIR5685, LOC727896, LPIN2, ELOVL5, KLHL31, CFL1P1, KLLN, CLUL1, TYMS, TYMSOS, LRRC1, LBX1-AS1, LBX1, TRIM42, NFKB2, PSD, FBXL15, ACTR1A, CUEDC2, C10orf95-AS1, C10orf95, MIR146B, OGDHL,
C10orf53, EXD3, MRPS22, COPB2, FRS3, TOMM6, PRICKLE4, LINC00858, OPN4, SMNDC1, SMC3, GLUD1, SNCG, ADIRF, MMRN2, SPSB4, RBM20, DUSP5, RRP12, CDHR1, STAMBPL1, GRID1-AS1, MXI1, NANOS1, MIR4681,
SLCO2A1, SNORA19, EIF3A, ZNF256, CALHM1, DLGAP1-AS5, C19orf18, ZNF606, CACUL1, SORCS3, GBF1, ATAD1, GPAM, CCNJ, DENND10, AMOTL2, SLK, TNNT1, AVPI1, PTPRH, DNAAF3, SYT5, TNNI3, ANAPC13, RNF7,
MIR4788, TRIM49B, TINAG, TRIM51G, GRK7, ATP1B3, ABCC2, GSTA3, DIPK2A, KY, NEURL1, GSTA4, XRN1, ZNF324, ZNF446, CEP63, CILK1, FBXO9, ZNF324B, DRGX, C10orf71, STAG1, PDCD11, MCMBP, SEC23IP,
PIK3CB, SLC68A1, MIR936, COL17A1, SFR1, MIR548Q, C6orf141, TRIM8, TIAL1, RGS10, BAG3, YES1, PGBD3, PAPSS2, SLC18A3, MIR4482, GSTO1, EXOSC1, PGAM1, DEFB114, DEFB113, ZDHHC16, GSTO2, GCLC, IL20RB,
CHAT, ZRANB1, MIR4296, FAM53B, WAPL, ITPRIP, AGAP11, BMPR1A, FAM25A, LDB3, CTBP2, TRERF1, KAZALD1, TWNK, MRPL43, SFXN3, MIR608, PDZD7, LZTS2, SEMA4G, TLX1NB, TLX1, SORCS1, GSTA5, DEFB112,
DEFB110, DEFB133, RASA2, CRISP1, TEX36-AS1, TEX36, GSTA1, SH3PXD2A, GCM1, MIR609, BYSL, MED20, USP49, FAM245A, IGSF11, C10orf88, CUZD1, FAM24B, LOC399815, FAM24B-CUZD1, PAQR9, LOC100507389, UPK3B, TRPC1, LOC100289361,
PPP1R12C, CHST2, U2SURP, ARL3, SLC35G2, NCK1, SLC9A9-AS1, SLF2, ZDHHC6, WBP1L, MIR4483, PLEKHS1, DCLRE1A, NHLRC2, DLGAP1-AS3, STN1, C10orf120, ZBTB38, CASP7, HABP2, INPP5F, MYOM1, NRAP, ENOSF1, GLYATL3,
SUFU, DMBT1L1, ERCC6, NKX1-2, LHPP, GUCA1B, MRPS10, CETN1, CCDC171, ARHGAP19-SLIT1, SLIT1, CFAP58, ENO4, PAX2, RYK, HPSE2, CCDC172, GFRA1, FLJ37035, LOC283038, UROS, MMP21, SMCHD1, GRK5, EEF1AKMT2,
GK5, C6orf132, TAF8, GUCA1A, CCND3, CCSER2, PLS1, DEFA3, FAM24A, IKZF5, PSTK, GSTA7P, TFDP2, PLPP4, MIR4295, SFXN2, PNLIP, PNLIPRP1, PNLIPRP2, PNLIPRP3, CFAP43, OAT, SPMIP5, TAOK3, ADRB1,
TRUB1, FHIP2A, GINS1, AFAP1L2, MYL12B, MYL12A, MSL2, FRMPD2, SHTN1, CRYL1, EMX2, VAX1, KCNK18, MIR3663, EMX2OS, SLC18A2, ACSL5, COL6A4P2, EDRF1, NEFH, AGAP7P, MIR5100, BMS1, ATR, LINC00839
